Organism: Mus musculus
Source: Enrichr library ChEA 2022
Set type: target genes near binding peaks of a transcription factor in ChIP experiments
Resource: https://maayanlab.cloud/chea3/

Genes (317):
Abcb8, Acadm, Add3, Aebp1, Agpat1, Ahctf1, Aldh3a1, Alkbh7, Als2cl, Ampd2, Ankrd24, Anxa1, Anxa9, Aoc2, Aox1, Ap2a2, Aqp5, Arhgef19, Arsa, Atp11a, Atxn2, Avpi1, Baalc, Bcl2l11, Blnk,
Bsg, Btn1a1, C1qtnf1, Cacnb1, Calr, Calu, Capn5, Capns1, Card10, Ccdc124, Ccnd1, Cdkn2d, Cebpb, Cfl2, Chka, Chmp1a, Clcf1, Clec9a, Clnk, Clpp, Cnih4, Cntd1, Col1a1, Coq10b, Coxfa4,
Cp, Cpa1, Cpsf4, Crabp2, Csdc2, Ctbp2, Ctns, Ctsb, Ctsd, Cttn, Cyb5rl, Dbndd1, Ddit3, Ddx24, Ddx5, Dedd, Dgat1, Dhrs3, Dmp1, Dmpk, Dmwd, Dnajc17, Dnm1, Dok4, Dph5,
Dpp9, Dpysl3, Drc4, Drc8, Dst, Dusp1, Dusp14, Dusp4, Dusp6, Echdc3, Efna1, Emp1, Nbl1, Ephb2, Eps8l2, Ereg, Esd, Evx2, F11r, Faim2, Fam107b, Fam20a, Fbln2, Fcho2, Fgf18,
Fgfr2, Fign, Fn1, Fscn1, Fstl1, Fth1, Fubp1, Furin, Gabarapl1, Gas2, Gde1, Gdf15, Gdpd5, Gjb4, Gjb5, Glis2, Gpr146, Gprc5a, Grik5, Gsr, Hgfac, Hif1an, Hmga1, Hook2, Hoxa10,
Hoxa13, Hoxd12, Hoxd13, Idh3b, Ido2, Ifi27, Ifrd1, Il1rn, Il34, Inf2, Inmt, Inppl1, Itgbl1, Itih2, Jrk, Junb, Kif5b, Klhl24, Lamc1, Lctl, Lipe, Lnx2, Loxl1, Loxl2, Lrp1,
Lsp1, Ltbp1, Ltbp3, Map2k5, Mapk13, Mast2, Matn3, Mbd6, Mbnl1, Me3, Med9, Metrn, Midn, Mllt6, Mmaa, Mmp2, Mrgprf, Mrpl34, Mrpl37, Msln, Nck2, Ndfip1, Ndufb10, Ndufb8, Ndufs8,
Nek2, Nid1, Nid2, Nr1d1, Nrn1, Nrp1, Nudt6, Nupr1, Nvl, Ogn, Olfml2a, Omp, Osbpl2, Osbpl3, Osr1, Otud5, Oxnad1, Palmd, Park7, Parp3, Pcolce, Pdgfd, Pdlim2, Pdlim4, Pdlim7,
Pgpep1, Phyhd1, Pick1, Pigt, Pigyl, Pik3r2, Pitpnc1, Pitpnm2, Pitx1, Pkn1, Pla2g6, Plagl2, Plcd3, Plekhb1, Plscr2, Pmm2, Polr3h, Ppl, Ppm1l, Prss22, Prss8, Prx, Psca, Psmd12, Ptprs,
Pttg1ip, Rab30, Ramp2, Rarb, Rarg, Rb1cc1, Rcbtb2, Rfx1, Rhobtb2, Rhobtb3, Rhoc, Rhod, Rhof, Rhoq, Rilp, Rilpl2, Rin2, Rnd3, Rnf139, Rnf5, Rock2, Rpl10a, Rpl13a, Rpl19, Rpl3l,
Rras, Rufy1, S100a3, S100a4, S100a8, Sat1, Serinc5, Sh3bp1, Shc1, Shpk, Sirt6, Skil, Slc25a24, Slc25a28, Slc25a4, Slc35d1, Slc39a13, Slurp1, Smad6, Snrnp35, Sntb2, Spsb2, Sqstm1, Src, Sstr4,
St3gal3, Stk11, Stub1, Sulf1, Syt8, Tagln2, Tcirg1, Tcp11l2, Tgfb3, Tgif2, Thrsp, Timp3, Tirap, Tm4sf1, Tmem127, Tmem179, Tnfrsf11b, Tnfrsf12a, Tnfrsf9, Tnfsf13, Top2b, Tpm2, Tpst2, Traf3ip2, Trim16,
Trmt61a, Tspan9, Tubb6, Tyk2, Ube2c, Uck1, Usp44, Usp6nl, Uspl1, Vegfa, Wnk4, Wnt1, Wnt10b, Wwtr1, Yap1, Zbp1, Znrf2

Set: RARG 19884340 ChIP-ChIP MEFs Mouse
Study: PMID:19884340
